Set: anti-Inflammatory Function of Macrophage M2 Lineage
Species: Homo sapiens
Database: Enrichr library Elsevier Pathway Collection
Set type: genes taking part in a curated pathway
Resource: http://www.transgene.ru/disease-pathways/

Genes (64):
- VEGFA (vascular endothelial growth factor A)
- IL10RA (interleukin 10 receptor subunit alpha)
- SOS1 (SOS Ras/Rac guanine nucleotide exchange factor 1)
- MYD88 (MYD88 innate immune signal transduction adaptor)
- MAPK3 (mitogen-activated protein kinase 3)
- CCL24 (C-C motif chemokine ligand 24)
- IL10RB (interleukin 10 receptor subunit beta)
- PDGFB (platelet derived growth factor subunit B)
- CSF1R (colony stimulating factor 1 receptor)
- CD163 (CD163 molecule)
- IRAK1 (interleukin 1 receptor associated kinase 1)
- IRF4 (interferon regulatory factor 4)
- PLCG1 (phospholipase C gamma 1)
- TNF (tumor necrosis factor)
- INPP5D (inositol polyphosphate-5-phosphatase D)
- TGM2 (transglutaminase 2)
- GRB2 (growth factor receptor bound protein 2)
- ADORA3 (adenosine A3 receptor)
- TYK2 (tyrosine kinase 2)
- NFKBIA (NFKB inhibitor alpha)
- SHC1 (SHC adaptor protein 1)
- MAPK1 (mitogen-activated protein kinase 1)
- CSF1 (colony stimulating factor 1)
- IRAK4 (interleukin 1 receptor associated kinase 4)
- RASGRF1 (Ras protein specific guanine nucleotide releasing factor 1)
- SRC (SRC proto-oncogene, non-receptor tyrosine kinase)
- STAT6 (signal transducer and activator of transcription 6)
- MAP2K2 (mitogen-activated protein kinase kinase 2)
- MAP3K1 (mitogen-activated protein kinase kinase kinase 1)
- SMAD2 (SMAD family member 2)
- KDM6B (lysine demethylase 6B)
- JAK3 (Janus kinase 3)
- CCR2 (C-C motif chemokine receptor 2)
- FCGR2B (Fc gamma receptor IIb)
- CCL22 (C-C motif chemokine ligand 22)
- IL4R (interleukin 4 receptor)
- TGFBR1 (transforming growth factor beta receptor 1)
- CCL1 (C-C motif chemokine ligand 1)
- RAF1 (Raf-1 proto-oncogene, serine/threonine kinase)
- CCL17 (C-C motif chemokine ligand 17)
- IL13 (interleukin 13)
- ITPR1 (inositol 1,4,5-trisphosphate receptor type 1)
- IL1R1 (interleukin 1 receptor type 1)
- CD86 (CD86 molecule)
- FOS (Fos proto-oncogene, AP-1 transcription factor subunit)
- TGFBR2 (transforming growth factor beta receptor 2)
- TGFB1 (transforming growth factor beta 1)
- TRAF6 (TNF receptor associated factor 6)
- IL4 (interleukin 4)
- IL2RG (interleukin 2 receptor subunit gamma)
- MSR1 (macrophage scavenger receptor 1)
- PPARGC1B (PPARG coactivator 1 beta)
- JUN (Jun proto-oncogene, AP-1 transcription factor subunit)
- NR3C1 (nuclear receptor subfamily 3 group C member 1)
- SMAD4 (SMAD family member 4)
- IL10 (interleukin 10)
- JAK1 (Janus kinase 1)
- IKBKG (inhibitor of nuclear factor kappa B kinase regulatory subunit gamma)
- IL1B (interleukin 1 beta)
- MAP2K1 (mitogen-activated protein kinase kinase 1)
- STAT3 (signal transducer and activator of transcription 3)
- MRC1 (mannose receptor C-type 1)
- IL13RA1 (interleukin 13 receptor subunit alpha 1)
- TNFRSF10C (TNF receptor superfamily member 10c)
